# negative regulation of G1/S transition of mitotic cell cycle

Organism: Candida parapsilosis CDC317
Source: Gene Ontology annotations
Aspect: biological process
Evidence codes: IEA electronic annotation

Any signaling pathway that decreases or inhibits the activity of a cell cycle cyclin-dependent protein kinase to modulate the switch from G1 phase to S phase of the mitotic cell cycle.

Genes annotated directly (1):
- CDH1 (Cdh1p): acts upstream of or within, IEA

Further genes annotated to more specific terms (3):
- GCN1 (Gcn1p)
- GCN2 (serine/threonine-protein kinase)
- CDC28 (cyclin-dependent serine/threonine-protein kinase)

Identifier: GO:2000134
Parent terms: is a negative regulation of mitotic cell cycle phase transition; is a negative regulation of cell cycle G1/S phase transition; is a regulation of G1/S transition of mitotic cell cycle
Regulates: negatively regulates G1/S transition of mitotic cell cycle
Child terms with annotated genes: mitotic G1 cell size control checkpoint signaling (2); mitotic G1/S transition checkpoint signaling (2)
